Phenotype: Choreoathetosis
Species: Homo sapiens
Database: Human Phenotype Ontology gene annotations
Description: Involuntary movements characterized by both athetosis (inability to sustain muscles in a fixed position) and chorea (widespread jerky arrhythmic movements).
Identifier: HP:0001266
Synonyms: Choreoathetoid movements
Parent terms: is a Chorea; is a Athetosis
Child terms with annotated genes: Paroxysmal choreoathetosis (2); Progressive choreoathetosis (1)

Genes with this phenotype in their diseases (140):
- ABAT (4-aminobutyrate aminotransferase): Gamma-aminobutyric acid transaminase deficiency (ORPHA:2066, frequent)
- ABHD16A (abhydrolase domain containing 16A, phospholipase): spastic paraplegia 86, autosomal recessive (OMIM:619735, 2/4)
- ADAR (adenosine deaminase RNA specific): Familial infantile bilateral striatal necrosis (ORPHA:225154, frequent)
- ADCY5 (adenylate cyclase 5): dyskinesia with orofacial involvement, autosomal dominant (OMIM:606703, 1/2)
- AP1S2 (adaptor related protein complex 1 subunit sigma 2): syndromic X-linked intellectual disability 5 (OMIM:304340)
- ARX (aristaless related homeobox): developmental and epileptic encephalopathy, 1 (OMIM:308350); Early infantile developmental and epileptic encephalopathy (ORPHA:1934, occasional)
- ATG7 (autophagy related 7): spinocerebellar ataxia, autosomal recessive 31 (OMIM:619422, 1/12)
- ATM (ATM serine/threonine kinase): ataxia telangiectasia (OMIM:208900, 81/93)
- ATN1 (atrophin 1): dentatorubral-pallidoluysian atrophy (OMIM:125370); Dentatorubral pallidoluysian atrophy (ORPHA:101, frequent)
- ATP1A2 (ATPase Na+/K+ transporting subunit alpha 2): Alternating hemiplegia of childhood (ORPHA:2131, occasional); alternating hemiplegia of childhood 1 (OMIM:104290)
- ATP1A3 (ATPase Na+/K+ transporting subunit alpha 3): alternating hemiplegia of childhood 2 (OMIM:614820); Alternating hemiplegia of childhood (ORPHA:2131, occasional)
- CACNA1A (calcium voltage-gated channel subunit alpha1 A): Alternating hemiplegia of childhood (ORPHA:2131, occasional)
- CACNA1B (calcium voltage-gated channel subunit alpha1 B): neurodevelopmental disorder with seizures and nonepileptic hyperkinetic movements (OMIM:618497, 3/6)
- CACNA1E (calcium voltage-gated channel subunit alpha1 E): Early infantile developmental and epileptic encephalopathy (ORPHA:1934, occasional)
- CASK (calcium/calmodulin dependent serine protein kinase): Early infantile developmental and epileptic encephalopathy (ORPHA:1934, occasional)
- CDKL5 (cyclin dependent kinase like 5): Early infantile developmental and epileptic encephalopathy (ORPHA:1934, occasional)
- CERS1 (ceramide synthase 1): progressive myoclonic epilepsy type 8 (OMIM:616230, 1/1)
- CHKA (choline kinase alpha): neurodevelopmental disorder with microcephaly, movement abnormalities, and seizures (OMIM:620023, 1/6)
- CLPB (ClpB family mitochondrial disaggregase): 3-methylglutaconic aciduria-neonatal cataract-neurologic involvement-congenital neutropenia syndrome (ORPHA:445038, frequent); 3-methylglutaconic aciduria, type VIIB (OMIM:616271, 1/5)
- CMPK2 (cytidine/uridine monophosphate kinase 2): Bilateral striopallidodentate calcinosis (ORPHA:1980, frequent)
- COX20 (cytochrome c oxidase assembly factor COX20): mitochondrial complex IV deficiency, nuclear type 11 (OMIM:619054, 1/2)
- DCAF17 (DDB1 and CUL4 associated factor 17): Woodhouse-Sakati syndrome (ORPHA:3464, very frequent); Woodhouse-Sakati syndrome (OMIM:241080)
- DDC (dopa decarboxylase): aromatic L-amino acid decarboxylase deficiency (OMIM:608643)
- DLAT (dihydrolipoamide S-acetyltransferase): pyruvate dehydrogenase E2 deficiency (OMIM:245348, 1/2)
- DMXL2 (Dmx like 2): Early infantile developmental and epileptic encephalopathy (ORPHA:1934, occasional)
- EIF2AK2 (eukaryotic translation initiation factor 2 alpha kinase 2): leukoencephalopathy, developmental delay, and episodic neurologic regression syndrome (OMIM:618877, 1/9)
- ELP2 (elongator acetyltransferase complex subunit 2): intellectual developmental disorder, autosomal recessive 58 (OMIM:617270, 2/2)
- ERCC2 (ERCC excision repair 2, TFIIH core complex helicase subunit): xeroderma pigmentosum group D (OMIM:278730)
- ERCC6 (ERCC excision repair 6, chromatin remodeling factor): De Sanctis-Cacchione syndrome (OMIM:278800)
- FBXL4 (F-box and leucine rich repeat protein 4): mitochondrial DNA depletion syndrome 13 (OMIM:615471, occasional)
- FBXO28 (F-box protein 28): developmental and epileptic encephalopathy 100 (OMIM:619777, 1/9)
- FRRS1L (ferric chelate reductase 1 like): developmental and epileptic encephalopathy, 37 (OMIM:616981, 8/8)
- FTL (ferritin light chain): neuroferritinopathy (OMIM:606159)
- GABRG2 (gamma-aminobutyric acid type A receptor subunit gamma2): developmental and epileptic encephalopathy, 74 (OMIM:618396, 2/8)
- GCDH (glutaryl-CoA dehydrogenase): glutaryl-CoA dehydrogenase deficiency (OMIM:231670)
- GCH1 (GTP cyclohydrolase 1): GTP cyclohydrolase I deficiency with hyperphenylalaninemia (OMIM:233910, 1/1)
- GJC2 (gap junction protein gamma 2): leukodystrophy, hypomyelinating, 2 (OMIM:608804, 5/5)
- GNAO1 (G protein subunit alpha o1): Early infantile developmental and epileptic encephalopathy (ORPHA:1934, occasional)
- GNAS (GNAS complex locus): Pseudohypoparathyroidism type 1A (ORPHA:79443, occasional)
- GRIK2 (glutamate ionotropic receptor kainate type subunit 2): neurodevelopmental disorder with impaired language and ataxia and with or without seizures (OMIM:619580, 1/1)
- GRIN1 (glutamate ionotropic receptor NMDA type subunit 1): Early infantile developmental and epileptic encephalopathy (ORPHA:1934, occasional)
- GRM7 (glutamate metabotropic receptor 7): Early infantile developmental and epileptic encephalopathy (ORPHA:1934, occasional)
- GTF3C3 (general transcription factor IIIC subunit 3): neurodevelopmental disorder with dysmorphic facies, brain anomalies, and seizures (OMIM:621201, 1/1)
- GTPBP2 (GTP binding protein 2): Jaberi-Elahi syndrome (OMIM:617988, 2/4)
- GUF1 (GTP binding elongation factor GUF1): developmental and epileptic encephalopathy, 40 (OMIM:617065, 1/3)
- HCFC1 (host cell factor C1): methylmalonic acidemia with homocystinuria, type cblX (OMIM:309541, 4/14)
- HPRT1 (hypoxanthine phosphoribosyltransferase 1): Lesch-Nyhan syndrome (OMIM:300322)
- HSD17B10 (hydroxysteroid 17-beta dehydrogenase 10): HSD10 disease, infantile type (ORPHA:391428, occasional); HSD10 mitochondrial disease (OMIM:300438)
- HSPD1 (heat shock protein family D (Hsp60) member 1): leukodystrophy, hypomyelinating, 4 (OMIM:612233)
- IARS2 (isoleucyl-tRNA synthetase 2, mitochondrial): Leigh syndrome (ORPHA:506, occasional)
- INPP4A (inositol polyphosphate-4-phosphatase type I A): neurodevelopmental disorder with growth impairment, quadriparesis, and poor or absent speech (OMIM:621354, 2/17)
- IREB2 (iron responsive element binding protein 2): neurodegeneration, early-onset, with choreoathetoid movements and microcytic anemia (OMIM:618451, 1/1)
- IRF2BPL (interferon regulatory factor 2 binding protein like): neurodevelopmental disorder with regression, abnormal movements, loss of speech, and seizures (OMIM:618088, 2/7)
- JAM2 (junctional adhesion molecule 2): Bilateral striopallidodentate calcinosis (ORPHA:1980, frequent)
- KCNA1 (potassium voltage-gated channel subfamily A member 1): Episodic ataxia type 1 (ORPHA:37612, occasional); Early infantile developmental and epileptic encephalopathy (ORPHA:1934, occasional)
- KCNQ2 (potassium voltage-gated channel subfamily Q member 2): Self-limited infantile epilepsy (ORPHA:306, frequent)
- KCNQ3 (potassium voltage-gated channel subfamily Q member 3): Self-limited infantile epilepsy (ORPHA:306, frequent)
- LGI1 (leucine rich glioma inactivated 1): Early infantile developmental and epileptic encephalopathy (ORPHA:1934, occasional)
- LONP1 (lon peptidase 1, mitochondrial): CODAS syndrome (OMIM:600373, 1/1)
- MECP2 (methyl-CpG binding protein 2): X-linked intellectual disability-psychosis-macroorchidism syndrome (OMIM:300055, 1/2)
- MED23 (mediator complex subunit 23): intellectual developmental disorder, autosomal recessive 18, with or without epilepsy (OMIM:614249, 1/2)
- MICOS13 (mitochondrial contact site and cristae organizing system subunit 13): 3-methylglutaconic aciduria type 3 (ORPHA:67047, very frequent)
- MICU1 (mitochondrial calcium uptake 1): proximal myopathy with extrapyramidal signs (OMIM:615673, 1/13)
- MMUT (methylmalonyl-CoA mutase): Vitamin B12-unresponsive methylmalonic acidemia type mut0 (ORPHA:289916, occasional); Vitamin B12-unresponsive methylmalonic acidemia type mut- (ORPHA:79312, occasional)
- MRE11 (MRE11 double strand break repair nuclease): ataxia-telangiectasia-like disorder 1 (OMIM:604391, 1/2)
- MRPS34 (mitochondrial ribosomal protein S34): combined oxidative phosphorylation deficiency 32 (OMIM:617664, 2/6)
- MT-ATP6 (mitochondrially encoded ATP synthase 6): Familial infantile bilateral striatal necrosis (ORPHA:225154, frequent)
- MT-TL2 (mitochondrially encoded tRNA leucine 2 (CUN)): Alternating hemiplegia of childhood (ORPHA:2131, occasional)
- MYORG (myogenesis regulating glycosidase): Bilateral striopallidodentate calcinosis (ORPHA:1980, frequent)
- NAA60 (N-alpha-acetyltransferase 60, NatF catalytic subunit): Bilateral striopallidodentate calcinosis (ORPHA:1980, frequent)
- NADK2 (NAD kinase 2, mitochondrial): Progressive encephalopathy with leukodystrophy due to DECR deficiency (ORPHA:431361, frequent); progressive encephalopathy with leukodystrophy due to DECR deficiency (OMIM:616034, 1/1)
- NDUFA1 (NADH:ubiquinone oxidoreductase subunit A1): mitochondrial complex I deficiency, nuclear type 12 (OMIM:301020, 1/2)
- NDUFA13 (NADH:ubiquinone oxidoreductase subunit A13): mitochondrial complex I deficiency, nuclear type 28 (OMIM:618249, 1/2)
- NDUFA9 (NADH:ubiquinone oxidoreductase subunit A9): mitochondrial complex I deficiency, nuclear type 26 (OMIM:618247, 1/1)
- NDUFAF5 (NADH:ubiquinone oxidoreductase complex assembly factor 5): mitochondrial complex I deficiency, nuclear type 16 (OMIM:618238, 2/2)
- NEUROD2 (neuronal differentiation 2): Early infantile developmental and epileptic encephalopathy (ORPHA:1934, occasional)
- NGLY1 (N-glycanase 1): Alacrimia-choreoathetosis-liver dysfunction syndrome (ORPHA:404454, frequent)
- NKX2-1 (NK2 homeobox 1): Brain-lung-thyroid syndrome (ORPHA:209905, frequent); brain-lung-thyroid syndrome (OMIM:610978, 2/2)
- NUP54 (nucleoporin 54): dystonia 37, early-onset, with striatal lesions (OMIM:620427, 1/3); Familial infantile bilateral striatal necrosis (ORPHA:225154, frequent)
- NUP62 (nucleoporin 62): Familial infantile bilateral striatal necrosis (ORPHA:225154, frequent); familial infantile bilateral striatal necrosis (OMIM:271930)
- OPA3 (outer mitochondrial membrane lipid metabolism regulator OPA3): 3-methylglutaconic aciduria type 3 (ORPHA:67047, very frequent)
- PANK2 (pantothenate kinase 2): pantothenate kinase-associated neurodegeneration (OMIM:234200, 51/52)
- PDGFB (platelet derived growth factor subunit B): Bilateral striopallidodentate calcinosis (ORPHA:1980, frequent)
- PDGFRB (platelet derived growth factor receptor beta): Bilateral striopallidodentate calcinosis (ORPHA:1980, frequent)
- PDHA1 (pyruvate dehydrogenase E1 subunit alpha 1): pyruvate dehydrogenase E1-alpha deficiency (OMIM:312170)
- PIGN (phosphatidylinositol glycan anchor biosynthesis class N): multiple congenital anomalies-hypotonia-seizures syndrome 1 (OMIM:614080, frequent)
- PIGP (phosphatidylinositol glycan anchor biosynthesis class P): Early infantile developmental and epileptic encephalopathy (ORPHA:1934, occasional)
- PIGQ (phosphatidylinositol glycan anchor biosynthesis class Q): Early infantile developmental and epileptic encephalopathy (ORPHA:1934, occasional)
- PIK3R5 (phosphoinositide-3-kinase regulatory subunit 5): Spinocerebellar ataxia with axonal neuropathy type 2 (ORPHA:64753, occasional)
- PLP1 (proteolipid protein 1): Pelizaeus-Merzbacher spectrum disorder (OMIM:312080, frequent)
- PNKD (PNKD metallo-beta-lactamase domain containing): Paroxysmal non-kinesigenic dyskinesia (ORPHA:98810, frequent)
- PNKP (polynucleotide kinase 3'-phosphatase): Early infantile developmental and epileptic encephalopathy (ORPHA:1934, occasional)
- PNPT1 (polyribonucleotide nucleotidyltransferase 1): Combined oxidative phosphorylation defect type 13 (ORPHA:319514, frequent); combined oxidative phosphorylation defect type 13 (OMIM:614932, 2/2)
- POLG (DNA polymerase gamma, catalytic subunit): Alpers-Huttenlocher syndrome (ORPHA:726, frequent)
- POU3F3 (POU class 3 homeobox 3): snijders blok-fisher syndrome (OMIM:618604, 1/19)
- PRRT2 (proline rich transmembrane protein 2): Self-limited infantile epilepsy (ORPHA:306, frequent); Paroxysmal exertion-induced dyskinesia (ORPHA:98811, very frequent); Paroxysmal non-kinesigenic dyskinesia (ORPHA:98810, frequent)
- PTS (6-pyruvoyltetrahydropterin synthase): 6-pyruvoyl-tetrahydropterin synthase deficiency (ORPHA:13, occasional); BH4-deficient hyperphenylalaninemia A (OMIM:261640)
- QDPR (quinoid dihydropteridine reductase): dihydropteridine reductase deficiency (OMIM:261630)
- RHOBTB2 (Rho related BTB domain containing 2): Alternating hemiplegia of childhood (ORPHA:2131, occasional); Early infantile developmental and epileptic encephalopathy (ORPHA:1934, occasional)
- RNU4-2 (RNA, U4 small nuclear 2): neurodevelopmental disorder with hypotonia, brain anomalies, distinctive facies, and absent language (OMIM:620851, 1/49)
- RRP12 (ribosomal RNA processing 12 homolog): Bilateral striopallidodentate calcinosis (ORPHA:1980, frequent)
- SCN1A (sodium voltage-gated channel alpha subunit 1): developmental and epileptic encephalopathy 6B (OMIM:619317, 5/9)
- SCN1B (sodium voltage-gated channel beta subunit 1): Early infantile developmental and epileptic encephalopathy (ORPHA:1934, occasional)
- SCN2A (sodium voltage-gated channel alpha subunit 2): Self-limited infantile epilepsy (ORPHA:306, frequent); Alternating hemiplegia of childhood (ORPHA:2131, occasional); Early infantile developmental and epileptic encephalopathy (ORPHA:1934, occasional)
- SCN8A (sodium voltage-gated channel alpha subunit 8): Self-limited infantile epilepsy (ORPHA:306, frequent)
- SEPSECS (Sep (O-phosphoserine) tRNA:Sec (selenocysteine) tRNA synthase): Pontocerebellar hypoplasia type 2 (ORPHA:2524, very frequent)
- SETX (senataxin): Spinocerebellar ataxia with axonal neuropathy type 2 (ORPHA:64753, occasional)
- SH2B1 (SH2B adaptor protein 1): Proximal 16p11.2 microdeletion syndrome (ORPHA:261197, occasional)
- SIK1 (salt inducible kinase 1): Early infantile developmental and epileptic encephalopathy (ORPHA:1934, occasional)
- SLC13A5 (solute carrier family 13 member 5): developmental and epileptic encephalopathy, 25 (OMIM:615905, 2/8)
- SLC16A2 (solute carrier family 16 member 2): Allan-Herndon-Dudley syndrome (ORPHA:59, frequent)
- SLC1A3 (solute carrier family 1 member 3): Alternating hemiplegia of childhood (ORPHA:2131, occasional)
- SLC20A2 (solute carrier family 20 member 2): Bilateral striopallidodentate calcinosis (ORPHA:1980, frequent)
- SLC25A22 (solute carrier family 25 member 22): Early infantile developmental and epileptic encephalopathy (ORPHA:1934, occasional)
- SLC25A42 (solute carrier family 25 member 42): metabolic crises, recurrent, with variable encephalomyopathic features and neurologic regression (OMIM:618416)
- SLC2A1 (solute carrier family 2 member 1): childhood onset GLUT1 deficiency syndrome 2 (OMIM:612126); dystonia 9 (OMIM:601042); Paroxysmal exertion-induced dyskinesia (ORPHA:98811, very frequent); 4 more
- SLC30A9 (solute carrier family 30 member 9): psychomotor regression-oculomotor apraxia-movement disorder-nephropathy syndrome (OMIM:617595, 6/6)
- SLC32A1 (solute carrier family 32 member 1): Early infantile developmental and epileptic encephalopathy (ORPHA:1934, occasional)
- SPR (sepiapterin reductase): dopa-responsive dystonia due to sepiapterin reductase deficiency (OMIM:612716)
- SPTBN4 (spectrin beta, non-erythrocytic 4): neurodevelopmental disorder with hypotonia, neuropathy, and deafness (OMIM:617519, 1/5)
- ST3GAL5 (ST3 beta-galactoside alpha-2,3-sialyltransferase 5): GM3 synthase deficiency (OMIM:609056)
- STXBP1 (syntaxin binding protein 1): developmental and epileptic encephalopathy, 4 (OMIM:612164, 1/5)
- SUCLG1 (succinate-CoA ligase GDP/ADP-forming subunit alpha): Fatal infantile lactic acidosis with methylmalonic aciduria (ORPHA:17, occasional)
- SUOX (sulfite oxidase): isolated sulfite oxidase deficiency (OMIM:272300)
- SYT1 (synaptotagmin 1): Infantile hypotonia-oculomotor anomalies-hyperkinetic movements-developmental delay syndrome (ORPHA:522077, occasional); infantile hypotonia-oculomotor anomalies-hyperkinetic movements-developmental delay syndrome (OMIM:618218, 2/11)
- TIMM50 (translocase of inner mitochondrial membrane 50): 3-methylglutaconic aciduria type 9 (OMIM:617698, 1/1)
- TMEM106B (transmembrane protein 106B): leukodystrophy, hypomyelinating, 16 (OMIM:617964, 1/4)
- TMEM151A (transmembrane protein 151A): episodic kinesigenic dyskinesia 3 (OMIM:620245, 3/17)
- TNR (tenascin R): neurodevelopmental disorder, nonprogressive, with spasticity and transient opisthotonus (OMIM:619653, 11/11)
- TOE1 (target of EGR1, exonuclease): pontocerebellar hypoplasia type 7 (OMIM:614969, 2/6)
- TRIM8 (tripartite motif containing 8): Early infantile developmental and epileptic encephalopathy (ORPHA:1934, occasional)
- TRPM3 (transient receptor potential cation channel subfamily M member 3): neurodevelopmental disorder with hypotonia, dysmorphic facies, and skeletal anomalies, with or without seizures (OMIM:620224, 1/8)
- TSEN15 (tRNA splicing endonuclease subunit 15): Pontocerebellar hypoplasia type 2 (ORPHA:2524, very frequent)
- TSEN2 (tRNA splicing endonuclease subunit 2): Pontocerebellar hypoplasia type 2 (ORPHA:2524, very frequent)
- TSEN34 (tRNA splicing endonuclease subunit 34): Pontocerebellar hypoplasia type 2 (ORPHA:2524, very frequent)
- TSEN54 (tRNA splicing endonuclease subunit 54): Pontocerebellar hypoplasia type 2 (ORPHA:2524, very frequent)
- TUBB4A (tubulin beta 4A class IVa): leukodystrophy, hypomyelinating, 6 (OMIM:612438, 5/11)
- UBR5 (ubiquitin protein ligase E3 component n-recognin 5): neurodevelopmental disorder with speech delay and behavioral abnormalities (OMIM:621372, 1/1)
- XPA (XPA, DNA damage recognition and repair factor): xeroderma pigmentosum group A (OMIM:278700)
- XPR1 (xenotropic and polytropic retrovirus receptor 1): Bilateral striopallidodentate calcinosis (ORPHA:1980, frequent); basal ganglia calcification, idiopathic, 6 (OMIM:616413)

Genes in whose patients this phenotype was looked for and not seen (1):
- PPFIA3 (PPFI scaffold protein A3): PPFIA3-related neurodevelopmental disorder (OMIM:621122, 0/6)

Further genes annotated to more specific terms (1):
VPS13A
